Organism: Rattus norvegicus
Source: Rat Genome Database, Mammalian Phenotype annotations

Genes whose perturbation gives this phenotype (1):
- Kit (KIT proto-oncogene receptor tyrosine kinase): PMID:1912576

Phenotype: belly spot
the appearance of a round area of white fur on the belly
Identifier: MP:0000373
Parent terms: is a white spotting
